response to leptin
Gallus gallus, Gene Ontology annotations

Any process that results in a change in state or activity of a cell or an organism (in terms of movement, secretion, enzyme production, gene expression, etc.) as a result of a leptin stimulus. Leptin is a hormone manufactured primarily in the adipocytes of white adipose tissue, and the level of circulating leptin is directly proportional to the total amount of fat in the body. It plays a key role in regulating energy intake and energy expenditure, including appetite and metabolism].

Identifier: GO:0044321
Synonyms: response to leptin stimulus
Parent terms: is a response to hormone
Child terms with annotated genes: cellular response to leptin stimulus (10)
Aspect: biological process
Evidence codes: IEA electronic annotation

Genes annotated directly: involved in, IEA (5):
- LEPR (leptin receptor)
- LRP2 (LDL receptor related protein 2)
- NR1D1 (nuclear receptor subfamily 1 group D member 1)
- SIRT1 (sirtuin 1)
- STAT3 (signal transducer and activator of transcription 3)

Further genes annotated to more specific terms (7):
- BBS4 (Bardet-Biedl syndrome 4)
- INHBB (inhibin beta B subunit)
- LEP (leptin)
- MKKS (MKKS centrosomal shuttling protein)
- NR4A3 (nuclear receptor subfamily 4 group A member 3)
- PID1 (phosphotyrosine interaction domain containing 1)
- UGCG (UDP-glucose ceramide glucosyltransferase)
